# RNA export from nucleus

Organism: Canis lupus familiaris
Source: Gene Ontology annotations
Aspect: biological process
Evidence codes: IBA biological aspect of ancestor; IEA electronic annotation

The directed movement of RNA from the nucleus to the cytoplasm.

Genes annotated directly: involved in, IBA; IEA (7):
- NUP98 (nucleoporin 98 and 96 precursor)
- NUP214 (nucleoporin 214)
- NUP62 (nucleoporin 62)
- NUP155 (nucleoporin 155)
- POM121C (POM121 transmembrane nucleoporin C)
- NUP188 (nucleoporin 188)
- NUP153 (nucleoporin 153)

Genes annotated directly: involved in, IEA (4):
NUP62CL, TPR, XPO5, RBM33

Further genes annotated to more specific terms (58):
- A0A8I3MJX0
- A0A8I3N669
- A0A8I3PC57
- A0A8I3PLD1
- A0A8I3Q3D9
- A0A8I3Q5X1
- A0A8I3S5C9
- ALKBH5 (alkB homolog 5, RNA demethylase)
- ALYREF (Aly/REF export factor)
- C12orf50
- CHTOP (chromatin target of PRMT1)
- DDX25 (DEAD-box helicase 25)
- DDX39A (DExD-box helicase 39A)
- DDX39B (DExD-box helicase 39B)
- EIF4A3 (eukaryotic translation initiation factor 4A3)
- ENY2 (ENY2 transcription and export complex 2 subunit)
- FYTTD1 (forty-two-three domain containing 1)
- GLE1 (GLE1 RNA export mediator)
- HNRNPA2B1 (heterogeneous nuclear ribonucleoprotein A2/B1)
- IWS1 (interacts with SUPT6H, CTD assembly factor 1)
- LOC100688271 (transcription and mRNA export factor ENY2-like)
- LOC102153616 (NACHT, LRR and PYD domains-containing protein 1b allele 5-like)
- LOC119867725 (GTP-binding nuclear protein Ran-like)
- LOC119868495 (nuclear RNA export factor 3-like)
- LOC492024 (nuclear RNA export factor 2-like)
- LOC611908 (phosphorylated adapter RNA export protein-like)
- MCM3AP (minichromosome maintenance complex component 3 associated protein)
- NCBP1 (nuclear cap binding protein subunit 1)
- NCBP2L (nuclear cap binding protein subunit 2 like)
- NCBP3 (nuclear cap binding subunit 3)
- NOL6 (nucleolar protein 6)
- NUP107 (nucleoporin 107)
- NUP133 (nucleoporin 133)
- NUP160 (nucleoporin 160)
- NUP85 (nucleoporin 85)
- NUP88 (nucleoporin 88)
- NUP93 (nucleoporin 93)
- NXF1 (nuclear RNA export factor 1)
- NXT2 (nuclear transport factor 2 like export factor 2)
- PCID2 (PCI domain containing 2)
- PHAX (phosphorylated adaptor for RNA export)
- POLDIP3 (DNA polymerase delta interacting protein 3)
- RAN (RAN, member RAS oncogene family)
- RBM15B (RNA binding motif protein 15B)
- RBM8A (RNA binding motif protein 8A)
- SARNP (SAP domain containing ribonucleoprotein)
- SEM1 (SEM1 26S proteasome subunit)
- SRSF3 (serine and arginine rich splicing factor 3)
- SSB (small RNA binding exonuclease protection factor La)
- THOC1 (THO complex subunit 1)
- THOC2 (THO complex subunit 2)
- THOC3 (THO complex subunit 3)
- THOC5 (THO complex subunit 5)
- THOC6 (THO complex subunit 6)
- THOC7 (THO complex subunit 7)
- XPO1 (exportin 1)
- XPOT (exportin for tRNA)
- ZC3H11A (zinc finger CCCH-type containing 11A)

Identifier: GO:0006405
Synonyms: RNA export from cell nucleus; RNA export out of nucleus; RNA transport from nucleus to cytoplasm; RNA-nucleus export
Parent terms: is a RNA transport; is a nuclear export
Child terms with annotated genes: mRNA export from nucleus (55); snRNA export from nucleus (4); tRNA export from nucleus (3); pre-miRNA export from nucleus (1)
